Decreased Litter Size MP:0001935
Mus musculus, Enrichr library MGI Mammalian Phenotype Level 4 2024

Set type: genes associated with a phenotype
Resource: http://www.informatics.jax.org/

Genes (335):
Nfkb2, Ak9, Sycp2l, Mgrn1, Pin1, Agtpbp1, Aplnr, Kcnma1, Fkbp4, Traf4, Ptpn11, Tcfl5, Npm2, Ophn1, Ptp4a2, CHRFAM7A, Sulf2, Polr3h, Trex1, Eif2ak4, Tnp1, Trim66, Kitl, Ifng, Hmmr,
Rad50, Clxn, Usp2, Dll3, Irs4, Myc, Nlrp4e, Hoxa11, Dlk1, Gpr3, Gprc6a, Oprm1, Lpar3, Ncoa3, Trpc5, Mettl23, Hmces, Xrcc5, Tekt4, Cdh23, S1pr2, Pole4, Igfals, Fus, Hoxa10,
Pla2g4a, Ptger2, Lrpap1, Rem2, Sod1, Kpna1, Hsf2, Pcsk4, Ptx3, Cacna1a, Lztfl1, Pomgnt1, Fau, Bub1, Srd5a1, Inka1, Stx2, Lamp2, Enkur, Rnf168, Tiparp, Map3k2, Sox8, Adcy3, Mep1a,
Ptgs2, Otx2, Ywhae, Igfbp7, Atp8b3, Csgalnact1, THUMPD3-AS1, Mrc1, Sgta, Cxcl14, Hsd17b1, Cul4a, Atp2a2, Tns1, Nr2f2, Sycp2, Spink2, Cdc14b, Asb4, Efemp1, Grem2, Mitf, Fancc, Adra1b, Cobl,
Serpinc1, Sult1e1, Slc13a1, Ghrh, Alkbh1, Tsix, Chst15, Mpp1, Fst, Ghr, Gnrhr, Atp7a, Oca2, Smad7, Csf1, Hook1, T, Ahr, Top3b, Ramp2, Tnp2, Ccs, Nkd1, Oas1b, Mfge8,
Epha4, Trim28, Smc6, Cpeb3, Gabrd, Magel2, Akt1, Insl5, Catsperz, Insm2, Nsmf, Ncoa2, Npr2, Cs, Acsl4, Rad51c, Aldh2, Pex7, Best1, B3gnt5, Sgms1, Ifitm5, Khdrbs3, Taf7l, Ambp,
Ar, Wnt6, Aqp4, Nlrp2, Ptprs, Cbs, Nxf2, Pdgfd, Dnah11, Astl, Scaper, AKR1C3, Fanca, Rad21l, Hba-x, Npepps, Celf1, Ccnb2, Gba2, Cd320, Mep1b, Atxn2, Dse, Brip1, Gas2,
Fzd1, Insl6, Zbed3, Ncoa6, Mdc1, Ercc6l, Mak, Mmp12, Gja1, Bcl2l1, Bmp15, Usp29, Zc3h14, Clspn, Mmp9, Nr2c2, Acadl, Greb1, Frem2, Eif2s2, Canx, Mtf2, Spred2, P2rx1, Slc2a8,
Smad5, Ace, Tcl1, Cd24a, Nkd2, Eif4h, Cftr, Kit, Col1a1, Rnf8, Nsun7, Ip6k3, Ctnnb1, Adamts1, Acrbp, SLC2A14, Chst10, Smarcad1, Zfp42, Ndufs6, Oxtr, Asph, Etnk2, Gdf5, Stk35,
Hexa, Nfatc3, S1pr3, Lancl1, Galt, Nhlh2, Rap1b, Atat1, Il11ra1, Grhl2, Kpna7, Nos2, Pank2, Pde4d, Strbp, Timp1, Tex19.1, Aurkc, Csf2, Bmp2, Mbd2, Nr1d1, Mark2, Mtdh, Edaradd,
Foxn1, Gpd2, Camk4, Sycp3, Igf2r, Arsb, Alkbh5, Selenop, Tmco1, Plag1, Per1, Ube2q1, Akap1, Vegfa, Alppl2, Wee2, KHDC3L, Snai2, Pah, Arid4a, Nos3, B4galt1, Gabra1, Gcgr, Tet1,
Bmp4, Ube3a, Cd9, Exosc10, Cask, Wwtr1, Tac2, F10, Xrcc6, Thra, Pa2g4, Panx3, Pappa, Prss50, Esr2, Lipc, Tert, Crybb2, Gpx4, Safb, Adcyap1, Trp53bp1, Slc35c1, Lbh, Prkaa1,
Clic4, Per2, Rad23b, CYP2J2, Ttc21a, Pate4, Sfrp4, Baz1b, Cln8, Gmcl1, Pla2g3, Efna5, Nrg2, Cables1, Rhbdf2, Cd59a, Lin28a, Pttg1, Ttll5, Parp1, Dmd, Nherf1, Ezhip, Rnf141, Mos,
Thbs1, Faap20, Knstrn, Zp1, Hsf2bp, Fshr, Erp29, Mir202, Trim32, Nf1
